trehalose biosynthesis
Saccharomyces cerevisiae, YeastCyc, ConsensusPathDB

Genes (4):
TPS3, TPS2, TSL1, TPS1
